Organism: Homo sapiens
Source: ChEA3 tissue library, ovary
Content: genes co-expressed with the factor in samples of this tissue

Co-expressed genes (300):
ZFYVE9 ZNF146 ATP11B FKTN KMT5B LCA5 ZNF17 ZNF610 ZNF229 ZNF845 NFYB DCLRE1A XPO4 MSANTD4 ZNF222 PAPOLA DHX9 ZNF155 ASF1A ZNF304 RAVER2 ZNF816 EIF4B PTPRK PALS1
PRKAR1A BLTP3B IARS1 TOPORS UBQLN1 CTD-2313N18.7 POLR2M CCNT1 ANKRD28 SKIC3 RAB10 ARL15 SCYL2 RCOR1 IPO11 LRRC40 RPL39P36 XPOT CUL3 ZNF880 CLTC FHIP2A CRNKL1 PDS5A HLTF
RLF YES1 NAP1L1 PPP4R3A FBXO30 LRRC8D RAB6A CASD1 ZNF84 TMED8 CARNMT1 AGFG1 TBC1D23 CEP295 GOLGA5 TLCD4-RWDD3 PJA2 TRMT13 AP3B1 MLEC MEX3C ATP2C1 ZBTB1 RAB14 HAND1
ABRAXAS2 OR2C3 FRS2 NFE2L2 RP11-113C12.4 PRORP SCAF8 FBXO28 SUV39H2 ATP2B1 NRDC USP47 MIOS CTD-3018O17.5 GABPA AP3M1 ATP6V1G1P7 MANEA UST PTBP3 CGGBP1 VEZT TUSC3 HCFC2 XRN2
CRYBG3 SETX CSDE1 RPAP3 CAND1 KTN1 API5 SP4 GPBP1 GNAQ NEDD1 MON2 ERBIN TRIP12 NUCKS1 CANX PAIP1 TMEM237 SEPTIN2 ZNF184 CAPN7 RANBP9 VN1R42P RAD17 OSBPL8
ZNF607 RBM27 FCF1P2 ZFP91 ZNF594 FER TMEM135 ZMYM4 ZBTB26 ZNF726 DNAJC21 MAPK6 RP11-777F6.3 RFC1 ZNF137P MED23 LYSMD3 MIB1 FAM20B ARMCX5 RNF111 FECH RSL24D1P6 NDC1 OPA1
RRP1B GCNT1 B3GLCT OSBPL9 LRRC37A16P EEF1AKMT2 CFAP97 ZNF680 TMEM245 MIER3 ZNF528 BNIP2 GNG12 ANO6 TWF1 TMTC3 ZC3H7A ZNF214 AL022345.7 DNA2 ZMYND11 DDX3X PDIK1L CEP97 DEFB109D
ZW10 WDR36 DICER1 SF3B1 ZNF649 CEBPG ZNF613 DHX40 CUL5 MFF ANKIB1 ADAM10 ZBTB2 CTC-325H20.7 ACSL3 ZNF664 TBK1 AGPS RBBP9 RAB3GAP2 VXN SLC71A2 HECTD1 TMED7 RWDD4
SPIN1 DIMT1 RRN3 STXBP5 CTC-412M14.5 RHOT1 NRAS XRCC5 CKAP5 HMG20A RP11-415I12.2 NCBP1 RP11-91P24.3 RMP64 EPRS1 AC009237.11 UBE2Q2 ICE1 SLC18B1 TBC1D3 WDR35 MEGF9 RIMOC1 ZHX1 FBXW11
WAPL DNAJC19P5 CAPRIN1 AL022067.1 ZBTB33 SLC71A1 DCP2 MAP4K3 GPHRB QKI MSL2 DNAJC13 INO80 WWP1 IBTK PCM1 SLAIN2 SPART SP3 MTX3 INTS7 PREPL MAN1A2 ERI2 PAWR
NUDT4 PTAR1 SMARCAD1 SLC22A15 MSH2 TMEM167A GNA13 YWHAZ NAA35 ZNF468 AHNAK STIL SEC63 RBAK ALG6 TSPAN3 CDC37L1 FAR1 PHF6 SOCS6 EXOC5 ZNF543 E2F6 TAF9B GPR158
FAM120B ZNF138 COPA RPL22 PIK3R4 STAC MASTL SIKE1 ZC3H11A RP11-598P20.3 AQR SGCE UHMK1 RWDD3 TRAK2 RP5-874C20.7 RAB3GAP1 TAF9P3 USP28 TM9SF3 FRG1BP FAF1 RBL1 RPS15AP36 VEZF1

Transcription factor: ZNF227 (zinc finger protein 227)
